# Subparaventricular zone

Organism: Mus musculus
Source: Enrichr library Allen Brain Atlas
Set type: genes expressed above or below the brain average in a brain structure
Resource: http://www.brain-map.org/

Up-regulated or higher (301):
Clca2, Gnas, Faim2, Pmch, C2ORF49, Grtp1, Ufsp1, Alkbh8, Calcr, Six3, Cog2, Ccn4, Nol3, Vat1l, Golga5, Angpt1, Disp3, Etfa, Wsb1, Acoxl, Camsap1, Ints8, Avp, Rftn1, Ccdc78,
Tars1, Galr1, Slc43a1, Ahcy, Otp, Fcrla, Mesd, Dio2, Lancl1, Slc29a3, Prkcsh, Adgrg1, Rnpc3, Pole3, Gpr17, Get1, Syt10, Amhr2, LOC728392, Aldh16a1, Magel2, Hspa13, Prmt2, Esyt3, Dlk1,
Aga, Ednra, Esr1, Heatr1, Napepld, Cdh4, Lims2, Pomc, Bub3, Cnga4, Gca, Mrgprx2, Hes7, Gpr101, Nnat, Prpsap1, Aadac, Mthfr, Cd99l2, Gpr50, Mogat2, C9ORF171, Hnrnpd, Capsl, Usp37,
Gpc4, Tfcp2, Arrdc1, Clec1b, Ttll8, C17ORF89, Ly96, Sell, Usp11, Brd3, Lrrc42, Pou2f2, Sox2, Ccdc180, Crabp1, Ccin, Tmem176a, Mapk15, Fhl1, Tmem229a, Dera, Erp44, Rbbp8, Chrm5, Stard3nl,
Ppm1m, Ifne, Baiap3, Rnf139, Oxt, Lfng, Tmem190, N4bp2l1, Ankmy2, Gnb2, Tmbim6, ZNF558, Gjb6, Fktn, Hnf4a, Slc5a12, Retn, Ripply3, Il4ra, Cd8b1, Cnn2, Clnk, Vangl2, Sst, Nlrc4,
Oprd1, Dnaaf5, Cep295nl, Ska1, Slc9a3, Klf4, Bcl2l10, C9ORF152, Vax1, Fzd3, Slc5a3, Btg3, Isl1, Masp2, Cadm1, Ddx39a, Rec8, Cnot10, Aldh4a1, Dync2h1, Siglecl1, Il4, Deptor, Fbxo10, Rgs16,
Pgrmc1, Pak3, Tmem176b, Fezf1, Gad2, Muc15, Cep120, SERPINA1, Epx, Tial1, Mageb16, Parp8, Nsmce1, Asb4, Atp13a4, Kcnmb1, Dlx1, Cd44, Eml6, Myoz1, Ercc3, Nova1, Gpx3, Gnai2, Lsm12,
Rpl10, Rfx4, Slc5a11, Prkd3, Pla2g10, Cln3, Ngb, Grhl2, Wdr46, Pkd1l1, Adamts12, Sgcg, Bcl2l14, Mst1, Cul7, Rsbn1l, C3ORF52, Gtf3c5, Peg10, Frmpd2, Gpld1, Txnip, Dnai3, Carmil3, Smc5,
Hook2, Fxyd6, Fkbp6, Nts, Itih3, Rhbdd2, Gpr149, Vip, Ppp1r14c, Opn4, Cdhr2, Gja1, Plcb3, Umod, Cdk20, Gal, Klhl15, Acvr2b, Hoxb6, Kcnq1, Ryr3, Asl, Fbp2, Foxj1, Tmem106c,
Ddx39b, Pusl1, Arhgap36, Zfp346, Kansl1, Qrfp, Tuba1a, Dcxr, Ctla4, Tram1l1, Rmi1, Gsx1, SULT1C3, Gabrq, Zmym3, Spint2, Gpr171, Stag3, Spink5, Spcs2, Prrc2b, Aspn, Coq8b, Rbbp6, Igfbp1,
Tspan10, Aimp2, Pcsk1n, Mmachc, Nr5a1, Efcab9, Trh, Rs1, Csn2, Adamts1, Ddx19b, Lztfl1, Ctss, Odad4, Coxfa4l2, Ccdc77, S100pbp, Dnajc11, Islr, Samsn1, Foxb1, Cxcl10, P3h3, Tcl1, Aldoc,
Kmt5c, Akr1b10, Sgpp1, Cul4b, Stard4, Metap2, Foxl1, Pdik1l, Spint1, Myd88, Cfap100, Mmp11, Ltf, Alppl2, Neu4, Tmt1a, Tmed4, Krt8, Chd1, Hap1, Gjd4, CYP2F1, Krtcap2, Il15ra, G6pc1,
Il20

Down-regulated or lower (300):
Abcg1, Abo, Abt1, Acaca, Acbd7, Acox2, Actr6, Acvr1, Adam18, Adamts17, Adra1d, Adra2c, Aifm2, Ak3, Ankrd40, Antxr1, Arb2a, Arhgap10, Arl9, Armc6, Arpp19, Arsa, Asap1, Atg4c, B4galnt3,
Bag5, Bcas3, Bdp1, Birc7, Bms1, Borcs8, Bpgm, Brpf1, Bud13, Bud23, C14ORF169, C14ORF2, C16ORF74, C1ORF86, C1qtnf12, C6ORF163, Capn1, Casc3, Casz1, Catsper2, Ccdc102a, Ccdc42, Ccdc43, Ccni, CCT8L2,
Cdc42bpb, Cdcp1, Cdh19, Cdyl, Cep68, Cfap70, Chst14, Ckm, Cldn14, Clec4d, Clip1, Clmn, Coasy, Col4a6, Coq8a, Crb2, Crygd, Csgalnact1, Ctr9, Cxcr6, CYHR1, Cyp2s1, Dazap2, Dbh, Ddx1,
Dhx37, Dhx38, Diaph1, Diras2, Dixdc1, Dna2, Dnm3, Drd3, Ebag9, Edem3, Eid2, Eif4e, Eif4e2, Eif5b, Eloa, Eri2, Etv1, Fam163a, Fbxo27, Fbxo41, Fitm2, Fiz1, Flt4, Flvcr1, Frmd5,
Fut9, G0s2, Galnt9, Ganc, Gapdhs, Gk, Gnb5, Gpatch8, Gpd1, Gpr150, Gpr152, Gpr155, Gpr3, Hdac9, Hectd1, Hfe, Hnrnph2, Hoxa6, Htr2b, Ift20, Ikbkg, Il4i1, Impa1, Inpp5j, Insr,
Ipo11, Itga5, Kcna1, Kcna6, Kcnab3, Kcnc3, Kcnn3, Kctd15, Khdc4, Kif17, Kpna2, Krt16, Krt71, Krtap15-1, Larp6, Lgi2, Lhpp, Lmtk2, LOC100505767, LOC101928220, Lrp12, Lsg1, Ltb, Mab21l3, Magee2,
Magi3, Manea, Map1lc3a, Mapk13, Mark2, Mcm5, Mecom, Mex3c, Mex3d, Mitd1, Mlxip, Mre11a, Mrpl49, Mrps33, Myo18a, Myo5c, Mypop, Nanos3, Ndc80, Nln, Nlrp6, Nmur1, Nol8, Npepl1, Nudt19,
Ogdhl, Or5i1, Orc1, Otop2, Otop3, Paqr9, Pard6a, Pcdhb3, Pebp1, Pex26, Pgap6, Pi15, Piga, Pik3c2a, Pinx1, Pip4k2a, Pkd1l3, Plch1, Pmm1, Pnliprp1, Pofut1, Polr1b, Polr1f, Polr2j, Pop7,
Porcn, Ppp1cb, Ppp2r2d, Ppp3cc, Prdm2, Prkdc, Prr16, Prss36, Psca, Psmd13, Psrc1, Ptges, Pwwp3b, Rab23, Rabep1, Ramac, Ranbp17, Rapgef3, Rassf5, Rbm28, Recql, Rgs7bp, Rhoa, Rprd2, Rras,
Rrp1b, Ruvbl1, S1pr2, Sap30l, Sec14l3, Sec14l4, Sec23ip, Serpini1, Sf3b5, Sfmbt2, Sgf29, Sgms2, Sgo1, Shb, Shld2, Sin3a, Slc13a4, Slc25a37, Slc29a4, Slc2a8, Slc34a3, Slc36a3, Slc41a1, Slc44a1, Slc7a2,
Slco5a1, Smyd3, Snx7, Sp1, Spire2, Svip, Sypl2, Sytl1, Taok3, Tceal5, Tcf19, Tg, Tgfbr3, Tmed7, Tmem139, Tmem151b, Tmem69, Tnks, Tnnc1, Trim23, Trim47, Trnau1ap, Tsen54, Ttc9, Tufm,
Tusc1, Ubap1, Ube2b, Usp49, Uspl1, Vax2, Vgll3, Vti1a, Wtap, Xaf1, Yipf1, Ythdf1, Zar1, Zbtb10, Zbtb41, Zbtb43, Zbtb7b, Zdhhc3, Zfp212, Zfp322a, Zfp592, Zfp787, Zik1, Zkscan6, Zwilch
